Organism: Macaca mulatta
Source: Gene Ontology annotations
Aspect: biological process
Evidence codes: IBA biological aspect of ancestor

Genes annotated directly (2):
- FN3K (fructosamine 3 kinase): involved in, IBA
- FN3KRP (fructosamine 3 kinase related protein): involved in, IBA

GO term: protein deglycation
The removal of a sugar or dicarbonyl from a glycated protein.
Identifier: GO:0036525
Parent terms: is a protein repair; is a protein modification process
